# prenylated

Organism: Homo sapiens
Source: Harmonizome dataset GeneRIF Biological Term Annotations
Set type: biological term
Association: gene-biological term associations from literature-supported statements describing functions of genes
Measurement: association by literature curation

Genes (18):
GJB1, HRAS, RHOB, IQGAP1, ARHGDIA, RHOA, WASF2, NDRG2, RILP, KRAS, LEF1, RAB3A, CDC42, RAC1, CTNNB1, RHOC, RABAC1, SNCA
